# USF3 (upstream transcription factor family member 3)

Organism: Homo sapiens
Source: ChEA3 tissue library, prostate
Content: genes co-expressed with the factor in samples of this tissue

Co-expressed genes (300):
PHC3, INO80D, GOLGB1, UBN2, TNRC6B, TET2, BLTP1, USP34, ZNF708, ZNF493, GOLGA4, LATS1, FBXL20, BRAF, ZNF264, BIRC6, HOOK3, TTC3, WDFY3, RC3H1, KMT2C, AFF1, CRYBG3, ALMS1, ZNF587,
ZNF704, GK5, HELZ, ZNF91, NHLRC2, TAB3, CPLANE1, SMG1, MBD5, ARID1B, MRTFB, CENPC, ZKSCAN1, BRWD1, ZNF621, GCC2, VPS13C, LPP, AAK1, DPY19L3, EIF2AK2, ASH1L, ZNF587B, PIKFYVE, SHPRH,
ATF7IP, SMAD2, ZNF507, AGO3, MYO9A, ZNF562, ATAD2B, ZBTB37, MDM4, INTS6, ACVR2B, ZNF43, ZNF721, SENP6, ZNF141, PPP1R9A, PHF3, NFAT5, KAT6A, ZNF431, SETD2, CFLAR, LONRF2, PARD3B, NFIB,
FAM241A, MAP3K2, ZBTB44, CLASP2, NR2C2, UTRN, DDX17, HYCC2, ZNF33A, SCAF11, BPTF, POU5F2, MPV17L, RBM47, RANBP2, RAB3IP, NKTR, ATXN7, PUS7L, ZNF841, ZFP14, KRABD5, XRN1, CDKL5, ZNF506,
REL, ABI2, KMT2A, ZNF808, SNX13, MPDZ, NOTCH2NLA, CCSER1, N4BP2L2, PLEKHA5, SCAF8, RGPD6, RGPD5, RP11-124L9.2, ZNF417, ZNF667, ZBTB20, PPIP5K2, GRK3, ZNF652, NOPCHAP1, REV3L, MGA, ZNF233, ABCA5,
RPAP2, PLEKHM3, CCDC125, ATG2B, SOS1, HLA-DQA1, N4BP2, ZNF407, SBF2, RP11-274B21.1, FARP1, KANSL1L, FRYL, SPDYE16, ZNF33B, SLX4IP, RALGAPA1, ZKSCAN8, CCDC186, ZNF814, CA5B, RAPGEF2, MED28, ZNF292, ZNF483,
SMG1P1, ZNF37A, NEDD4, CHD9, LRP2BP, SPICE1, LRRTM2, TIGD1, ZNF737, SFT2D2, CHD6, EP300, ZNF445, TMEM106B, LRCH3, FRK, PSMD10P1, ADGRV1, ARHGEF38, TRIP11, LRP6, RP11-1023L17.1, ZNF280D, ZNF37BP, FAM47E,
ZNF528, ZNF577, ZNF451, ZFX, DNAJC10, ZNF470, MON2, ZNF549, B4GALNT2, ARL17B, MAGI1, MAML3, BICRAL, ZNF586, ATXN3, PIAS2, FSIP2, AC073333.1, ZNF782, NPHP3, TVP23C, MED13L, TBCK, RALGAPB, GPATCH2L,
TSHZ2, PHACTR2, RORA, ELK4, EXOSC6, SMARCA2, LNPEP, PLCB1, KIAA0825, CFAP44, KANSL1, BAZ2B, SMAD4, MORC4, ANKRD36, ZNF891, CD302, SYNJ2BP, ATM, FMN1, PDE3B, TEX9, WDPCP, EFCAB13, POU2F1,
CC2D2A, ELF2, MIPOL1, AL136097.1, ATP9B, ATXN1, TMEM178B, CEP43, MAPKAPK5, ERVW-1, AC092881.1, UTY, BLOC1S6, TCTN1, IRGQ, MSI2, TLK1, HIPK2, AFG2A, ATP8A1, ARID2, FGF13, RSPH3, ZNF606, LCLAT1,
ZNF611, ZNF780B, CSPG4P12, PBOV1, ARIH1, SECISBP2, FAM227A, MKLN1, ALG11, HERC1, ZSCAN30, WHAMMP2, TXLNGY, UNC5C, ICA1L, ZDHHC21, AKR1B15, GOLGA2P5, SMG1P3, FER, ZNF426, MTMR10, PARP8, TCAF2, AFF4,
AKAP9, FBXO25, HELB, ZNF224, ATXN7L1, ATXN2, DOP1A, TAOK1, ZNF160, NIPBL, ERCC6L2, RALGAPA2, OGT, NCOR1, TMEM45A, PFN1P2, MINDY2, ZNF793, AKAP11, AVL9, RP11-188C12.2, SORBS2, PCMTD1, PAPPA, RP11-226E21.4
